Organism: Homo sapiens
Source: Enrichr library DepMap WG CRISPR Screens Broad CellLines 2019
Set type: genes whose CRISPR knockout reduces the fitness of a cancer cell line
Resource: https://depmap.org/

Genes (224):
ABCB10, ABCG1, ABHD17A, ACD, ACOT12, ACTG1, ADAMTS7, ADNP, AHCYL1, ANKRD11, ANKRD34C, ANKS6, APC, ARID1A, ARMC6, ASF1B, ATF7IP, ATP1B3, ATP2B4, ATP5PB, ATP5PF, ATXN7L3, BOLA2, CA5A, CAMLG,
CARS2, CBLN1, CCDC144NL, CD1D, CDK4, CDK5RAP2, CENPF, CHTF18, CIT, CLCC1, COA6, COPS9, COQ7, COX11, COX19, COX4I1, COX6A1, CR1L, CRAMP1, CREBBP, CS, CSNK1D, CTC1, CTNNB1, CYP4F11,
DDX39B, DLST, DNAJA1, DNM3, DPPA3, DPPA5, DYRK1A, E2F3, EEF1AKMT2, ELOA, ERBB2, ERCC4, ESPN, FAM120A2P, FBXO22, FBXO28, FBXO7, FECH, FMO1, FOXC2, FOXM1, GAB2, GFPT1, GOLGA6L10, GOLGA6L6,
GPATCH1, GTF3C3, H2AC18, H2BC3, H3-3B, HAPLN2, HNRNPCL1, HOXA13, HS6ST1, IPPK, KCNJ12, KLF5, KLHDC8A, KRAS, KRT17, KRT31, KRTAP10-1, KRTAP10-9, KRTAP19-3, KRTAP21-1, KRTAP4-3, KRTAP4-7, KRTAP9-8, LENG1, LIAS,
LIN54, LRRC15, LTB4R2, MAEA, MAML1, MAPRE1, MDM2, MED23, MED25, MED31, MLX, MOK, MPHOSPH6, MRM2, MRPL22, MRPL51, MRPS28, MTERF4, MTRF1L, MTRNR2L1, MTRNR2L3, MUC20, MZF1, NAGLU, NBPF15,
NDUFA5, NDUFAF7, NDUFB2, NDUFB3, NDUFB9, NDUFC1, NDUFC2, NDUFS1, NDUFS3, NDUFS8, NDUFV2, NFATC2IP, NMNAT1, NPIPA5, NUDT16L1, NXT1, OGDH, OR1E2, OR2A1, OR4N2, PABIR1, PCDHA4, PCDHGC3, PCNT, PDE1C,
PEF1, PIK3CA, PLEKHN1, PRAMEF12, PRSS50, PSG6, PSG8, PTMA, PTTG1, RAC3, RANBP1, RBX1, REXO2, RFC1, RFWD3, RHOA, RNF25, RPL13A, RPL26L1, RPUSD3, RXRA, SAA1, SACK1C, SCO1, SIVA1,
SLC16A3, SLC35G6, SLC39A10, SLC4A5, SLC4A7, SLX9, SPAG4, SPRR2G, SRD5A3, SREK1, ST20, STN1, TADA1, TADA2B, TAF13, TAF5L, TAF6L, TBC1D28, TBC1D29P, TBP, TCF7L2, TEFM, TENT4B, TEPSIN, TREML2,
TRIM28, TRIM49C, TRIP12, TRIT1, TSSK4, TWF1, UBE2G1, UBE2Z, UBIAD1, UQCR10, USH1G, USP17L5, VAC14, VDAC1, WDR83, XKR7, XPOT, YAP1, ZFR, ZNF133, ZNF506, ZNF629, ZNF862, ZNHIT1

Gene set: COLO 678
